Organism: Homo sapiens
Source: Harmonizome
Sets of proteins targeted by drugs by data aggregation

## COMPOUND 1 [PMID: 24930776]
Genes: TNFRSF4

## AZD-1208
Genes: PIM2, PIM3, PIM1

## B AND T LYMPHOCYTE ATTENUATOR
Genes: TNFRSF14

## IH636 GRAPE SEED PROANTHOCYANIDIN EXTRACT
Genes: NOS1

## ALOGLIPTIN BENZOATE
Genes: DPP4

## RECOMBINANT BETA CHEMOKINE
Genes: GZMA, CCL22

## RIFAXIMIN
Genes: NR1I2

## NS-220
Genes: PPARA

## [AVA9,10,AVA14,15]-AC-HMCH6-16-NH2
Genes: MCHR2, MCHR1

## COMPOUND 49 [PMID: 36529947]
Genes: NT5E

## FK-888
Genes: TACR2, TACR1

## AMG-319
Genes: PIK3CD

## 3-FLUORO-4-{[(2R)-2-HYDROXY-2-(5,5,8,8-TETRAMETHYL-5,6,7,8-TETRAHYDRO-2-NAPHTHALENYL)ACETYL]AMINO}BENZOIC ACID
Genes: RARG

## CLOMIPHENE CITRATE
Genes: LIF, CP, PTH, PRL, ESR1

## PEPTIDE YY (3-36)
Genes: NPY4R, NPY5R, NPY2R

## COMPOUND 3 [PMID: 26055709]
Genes: PDE12

## CHINESE HERBS
Genes: XDH, IL1B, IL2RA, IL6

## PYRAZOLE COMPOUND
Genes: GCG, FGF2, TSPO, NFE2L2

## DOXYCYCLINE HYCLATE
Genes: MMP7, MMP8, MMP13, MMP1, MRPL36, RPSA

## CXCL12Β
Genes: CXCR4

## P'-GERANYL 2-FLUOROMEVALONATE 5-DIPHOSPHATE
Genes: MVD

## CANFOSFAMIDE HYDROCHLORIDE
Genes: GSTP1

## AC-7954
Genes: UTS2R

## CORTISTATIN-14
Genes: MRGPRX2, SSTR4, SSTR1, SSTR3, SSTR5, SSTR2

## COMPOUND 8 [PMID: 24044867]
Genes: MAP3K11

## APILIMOD
Genes: PIKFYVE, IL12A

## GUANOSINE
A purine nucleoside in which guanine is attached to ribofuranose via a beta-N(9)-glycosidic bond. (Chemical Entities of Biological Interest Ontology, CHEBI_16750)
Genes: PNP

## EGFR/ERBB-2 INHIBITOR
Genes: ERBB2, EGFR

## INSULIN ICODEC
Genes: INSR

## DIPHOSPHOGLYCOLYL PROLINE
Genes: MVD


Collection: DGIdb Drug Targets 2026
